# Pentose phosphate pathway (hexose monophosphate shunt)

Organism: Homo sapiens
Source: Harmonizome dataset Reactome Pathways 2014
Set type: pathway

Genes (7):
TALDO1, RPIA, TKT, PGLS, PGD, RPE, G6PD

Link: http://www.reactome.org/PathwayBrowser/#/R-HSA-71336
